Transcription factor: ZNF280B (zinc finger protein 280B)
Species: Homo sapiens
Database: ChEA3 tissue library, pancreas
Content: genes co-expressed with the factor in samples of this tissue

Co-expressed genes (300):
GRIK2, WDFY3, PDK3, CNOT4, ZFP3, NPAS3, TDRD6, GRIA3, RGS7, ZNF275, NYAP2, PCLO, RAB3B, TOX, GPR75, NMNAT2, RNF150, KSR2, PBOV1, CFAP144P1, DCAF10, BRAF, MLLT10, KCNJ6, AC019097.7,
TADA1, ENAM, GNAI1, TRIM33, FOXP2, FGF12, ZNF462, THRB, VEZF1, PRKN, USP27X, PGR, AMMECR1LP1, KCND3, PIAS1, PHYHIPL, LATS1, SOX5, ELL2, SCN3B, APC, CACNB2, A1CF, PDS5B, PPP4R4,
RAB3C, PRPS1P2, STXBP1, HELZ, TMEM178B, TMOD1, ST18, PBX3, IDS, HADHAP1, CLIP3, RAP1A, LONRF2, AGBL4, EPM2A, ROR1, NLGN1, ABI2, RAB22A, SLITRK1, FAM167A, TNRC6B, NHLRC2, GPR135, CREB3L2,
LCORL, ATXN7, OTUD4, SPATA6, SYT14, ZNF254, CACNA1A, WAC, PCM1, ST8SIA3, ARHGEF12, UBE2D3, NOVA1, VAMP2, MIA2, SLC10A5, TMEM33, ZNF652, CPEB3, RPL5P14, KIAA1958, UNC79, CSRNP3, NOVA2, MAP1B,
RPS29P24, RP11-713H12.2, SEMA6D, NAV1, ENPP1, TIGIT, PRLR, RP11-362B23.1, MTMR7, AKAP6, FBXO25, YLPM1, TJP1, KIF1B, RP11-247I13.6, LCA5L, CCNI, SEPTIN3, MBD5, MEF2A, LHFPL7, PCDHA5, BP-21201H5.1, AKAP11, PRR14L,
USP45, MAPK6P3, SAMD12, CALM2P2, UBR3, CLOCK, CTD-2010I16.1, DCP1B, GATAD2B, EYS, RP11-1113L8.6, MASP2, HS6ST3, CACNA1D, USF3, BMPR2, RP11-382B18.5, ARMCX4, PSMD8P1, ZNF606, PAK3, PPP2R1B, SCN8A, TENM1, PDZD8,
MAP2, DENND4A, USP30, MIGA1, MYO3A, SESTD1, QRSL1P3, OFD1P17, JAKMIP2, DICER1, STX17, MAGI2, VSTM2A, ZNF93, ODAD4, RRAGB, SAR1B, DSCAM, GPRASP3, GABRB3, MTRNR2L7, RP11-759A9.2, FRS2, SETBP1, RP11-573M3.3,
LRRTM2, EML6, TTBK2, PCDHB4, XRN1, NPM1P30, BCOR, PLEKHA1, GNPDA2, NR3C2, ZKSCAN2, AC006427.2, HTR1F, OCLM, UHRF2P1, RP1-305G21.1, CTD-2339M3.1, HMGB3P32, SLC25A53, RP11-313C15.2, HIPK2, RUNX1T1, TDRP, HNRNPA1P6, RP11-393I2.2,
RP11-529H22.1, RP11-640N20.5, USP34, TPM3P1, DDX3P1, METTL24, PCDHB16, ZNF507, ZBTB33, CLCC1, ATP8A2, GCH1, TOX4, TMEM65, HNRNPA3P11, ILF2P1, RP11-353N4.5, ESRRG, SYNJ1, SUPT20H, AC005588.2, HSPD1P11, PLAG1, CCSER2, TMPPE,
ANKRD17, WNK3, ZFP28, MAML3, PPP2R2B, ENPP2, OAZ3, SEC24B, CHST9, DMGDH, PTH2R, GPATCH2L, HNRNPA1P14, RLIMP1, ARFGEF3, ATOSA, RNF180, MTRNR2L12, KCNN3, FZD3, CTTNBP2, KIAA0319, SYCP1, RFKP1, FKBP1AP2,
GPHN, ZNF571, SERAC1, NF1, VDAC1P8, NCOA1, ASH1L, CEP126, RSBN1, IKZF4, RPL12P20, EEF1B2P7, ATMIN, SEC24D, HLF, CABS1, ITPR1, RGPD6, TNKS, RP11-301M17.2, MTCO3P35, GPRIN3, ATG2B, ICA1L, STXBP5L,
ANKS1B, RALGAPA1, POU6F2, ADAM22, KCNIP1, MKLN1, UTP3, RAB7A, CTXND1, NCOA6, RP11-12A20.11, CYB5D1, RPS3P2, STXBP6, HIVEP1, RP11-382A20.3, RP11-425D10.1, NCAM1, GALNT13, RICTOR, RBM26, AC069063.2, SNRPEP9, ETV1, BCL9
